# life expectancy

Organism: Homo sapiens
Source: Harmonizome dataset GAD Gene-Disease Associations
Set type: disease
Association: gene-disease associations curated from genetic association studies
Measurement: genetic association by data aggregation from genome-wide association and other genetic association studies

Based on known statistical data, the number of years which any person of a given age may reasonably be expected to live. (Experimental Factor Ontology, EFO_0004299)

Genes (12):
- ABHD17C (abhydrolase domain containing 17C, depalmitoylase)
- AGBL1 (AGBL carboxypeptidase 1)
- APOE (apolipoprotein E)
- ATXN1 (ataxin 1)
- FBN2 (fibrillin 2)
- HECW2 (HECT, C2 and WW domain containing E3 ubiquitin protein ligase 2)
- HFE (homeostatic iron regulator)
- IGF2BP2 (insulin like growth factor 2 mRNA binding protein 2)
- LRRC8B (leucine rich repeat containing 8 VRAC subunit B)
- RFFL (ring finger and FYVE like domain containing E3 ubiquitin protein ligase)
- SYT1 (synaptotagmin 1)
- ZBTB20 (zinc finger and BTB domain containing 20)
